GO term: N-acetylgalactosaminide beta-1,3-galactosyltransferase activity
Species: Mus musculus
Database: Gene Ontology annotations
Description: Catalysis of the reaction: an N-acetyl-alpha-D-galactosaminyl derivative + UDP-alpha-D-galactose = a beta-D-galactosyl-(1->3)-N-acetyl-alpha-D-galactosaminyl derivative + UDP + H+.
Identifier: GO:0016263
Synonyms: glycoprotein-N-acetylgalactosamine 3-beta-galactosyltransferase activity
Parent terms: is a UDP-galactosyltransferase activity; is a beta-1,3-galactosyltransferase activity; is a catalytic activity, acting on a glycoprotein
Aspect: molecular function
Evidence codes: IBA biological aspect of ancestor; IEA electronic annotation; ISO sequence orthology; ISS sequence or structural similarity

Genes annotated directly (1):
- C1galt1 (core 1 synthase, glycoprotein-N-acetylgalactosamine 3-beta-galactosyltransferase, 1): enables, IEA; ISS; IBA; ISO

Shown not to apply (1):
- C1galt1c1 (C1GALT1-specific chaperone 1): enables, ISS
